Mpp10 complex (GO:0034457)
Homo sapiens, miEAA, GO Annotations indirect mature

microRNAs (110):
- hsa-miR-1200
- hsa-miR-124-3p
- hsa-miR-128-3p
- hsa-miR-1285-3p
- hsa-miR-1288-5p
- hsa-miR-1304-5p
- hsa-miR-1976
- hsa-miR-216a-3p
- hsa-miR-216a-5p
- hsa-miR-216b-5p
- hsa-miR-221-5p
- hsa-miR-24-3p
- hsa-miR-2682-3p
- hsa-miR-26b-5p
- hsa-miR-3160-3p
- hsa-miR-3163
- hsa-miR-3187-5p
- hsa-miR-320a-3p
- hsa-miR-340-5p
- hsa-miR-34a-5p
- hsa-miR-3680-3p
- hsa-miR-3681-3p
- hsa-miR-3692-5p
- hsa-miR-377-5p
- hsa-miR-4263
- hsa-miR-4279
- hsa-miR-4284
- hsa-miR-4290
- hsa-miR-4324
- hsa-miR-4327
- hsa-miR-4328
- hsa-miR-4433a-3p
- hsa-miR-4487
- hsa-miR-4505
- hsa-miR-450b-5p
- hsa-miR-4521
- hsa-miR-4537
- hsa-miR-455-3p
- hsa-miR-4683
- hsa-miR-4722-3p
- hsa-miR-4731-5p
- hsa-miR-4768-3p
- hsa-miR-4786-5p
- hsa-miR-4793-3p
- hsa-miR-4793-5p
- hsa-miR-4794
- hsa-miR-498-5p
- hsa-miR-5008-5p
- hsa-miR-500a-3p
- hsa-miR-507
- hsa-miR-508-5p
- hsa-miR-5089-5p
- hsa-miR-5189-5p
- hsa-miR-541-3p
- hsa-miR-544b
- hsa-miR-548ac
- hsa-miR-548ae-3p
- hsa-miR-548ah-3p
- hsa-miR-548aj-3p
- hsa-miR-548am-3p
- hsa-miR-548aq-3p
- hsa-miR-548bb-3p
- hsa-miR-548d-3p
- hsa-miR-548h-3p
- hsa-miR-548j-3p
- hsa-miR-548x-3p
- hsa-miR-548z
- hsa-miR-557
- hsa-miR-558
- hsa-miR-5582-3p
- hsa-miR-5589-5p
- hsa-miR-5693
- hsa-miR-5694
- hsa-miR-5787
- hsa-miR-6086
- hsa-miR-6089
- hsa-miR-612
- hsa-miR-6134
- hsa-miR-619-5p
- hsa-miR-6499-3p
- hsa-miR-6502-3p
- hsa-miR-6504-3p
- hsa-miR-6506-5p
- hsa-miR-6512-3p
- hsa-miR-6516-5p
- hsa-miR-654-5p
- hsa-miR-660-3p
- hsa-miR-664a-5p
- hsa-miR-6720-5p
- hsa-miR-6721-5p
- hsa-miR-6727-3p
- hsa-miR-6747-3p
- hsa-miR-6752-3p
- hsa-miR-6765-5p
- hsa-miR-6781-3p
- hsa-miR-6787-3p
- hsa-miR-6791-3p
- hsa-miR-6829-3p
- hsa-miR-6849-3p
- hsa-miR-6860
- hsa-miR-6888-5p
- hsa-miR-7113-3p
- hsa-miR-7160-3p
- hsa-miR-766-3p
- hsa-miR-767-5p
- hsa-miR-7703
- hsa-miR-8064
- hsa-miR-8073
- hsa-miR-92b-3p
- hsa-miR-98-5p
